# primary ciliary dyskinesia 24

Organism: Rattus norvegicus
Source: Rat Genome Database disease ontology annotations
Evidence codes: ISO sequence orthology

A primary ciliary dyskinesia that is characterized by autosomal recessive inheritance with sinopulmonary infection and subfertility and has material basis in homozygous or compound heterozygous mutation in the RSPH1 gene on chromosome 21q22.

Genes annotated directly (1):
- Rsph1 (radial spoke head component 1): ISO from OMIM; ISO from ClinVar PMID:17576681

Identifier: DOID:0110628
Synonyms: CILD24; CILIARY DYSKINESIA, PRIMARY, 24, WITHOUT SITUS INVERSUS; RSPH1-RELATED CONDITION
Parent terms: is a primary ciliary dyskinesia
